RUVBL1
Homo sapiens, Enrichr library BioPlex 2017

Set type: proteins that physically interact with the named protein or belong to its complex
Resource: http://bioplex.hms.harvard.edu/

Genes (54):
ZNHIT1, ING3, INO80B, MYCL, YY1, POLR3A, NUFIP1, PPP1CA, RUVBL2, ZNHIT6, URI1, TFPT, UCHL5, KAT5, MORF4L1, YEATS4, NOPCHAP1, INO80E, CRTAC1, SKP2, ZNHIT3, UXT, DKC1, DMAP1, EP400,
EPC1, JAZF1, RPAP3, TRRAP, INO80D, MBTD1, PIH1D1, PDRG1, SRCAP, MCRS1, INO80C, ZNHIT2, SHQ1, INO80, ACTR6, BRD8, ACTR8, CAMKK1, H2BC1, WDCP, MRGBP, ACTR5, ACTL6A, VPS72, EPC2,
MEAF6, NFRKB, DPCD, ACTL6B
